# negative regulation of osteoclast development (GO:2001205)

Organism: Homo sapiens
Source: miEAA, GO Annotations indirect mature

microRNAs (103):
hsa-miR-1-3p, hsa-miR-101-3p, hsa-miR-103a-3p, hsa-miR-107, hsa-miR-1252-3p, hsa-miR-125b-5p, hsa-miR-128-3p, hsa-miR-1302, hsa-miR-1303, hsa-miR-133a-3p, hsa-miR-143-3p, hsa-miR-144-3p, hsa-miR-155-3p, hsa-miR-155-5p, hsa-miR-16-5p, hsa-miR-182-3p, hsa-miR-182-5p, hsa-miR-190a-3p, hsa-miR-192-5p, hsa-miR-197-3p, hsa-miR-203a-3p, hsa-miR-2052, hsa-miR-214-3p, hsa-miR-215-5p, hsa-miR-223-3p,
hsa-miR-223-5p, hsa-miR-24-3p, hsa-miR-25-3p, hsa-miR-27a-3p, hsa-miR-296-3p, hsa-miR-29a-3p, hsa-miR-29b-3p, hsa-miR-29c-3p, hsa-miR-30a-5p, hsa-miR-3122, hsa-miR-3191-5p, hsa-miR-3192-5p, hsa-miR-32-5p, hsa-miR-329-3p, hsa-miR-335-3p, hsa-miR-3529-3p, hsa-miR-362-3p, hsa-miR-363-3p, hsa-miR-3662, hsa-miR-3664-5p, hsa-miR-367-3p, hsa-miR-377-3p, hsa-miR-379-3p, hsa-miR-380-3p, hsa-miR-384,
hsa-miR-3913-5p, hsa-miR-3941, hsa-miR-411-3p, hsa-miR-412-3p, hsa-miR-4252, hsa-miR-4298, hsa-miR-4328, hsa-miR-4425, hsa-miR-4495, hsa-miR-4639-5p, hsa-miR-4698, hsa-miR-4701-5p, hsa-miR-4708-5p, hsa-miR-4743-3p, hsa-miR-4768-5p, hsa-miR-4770, hsa-miR-4775, hsa-miR-4778-5p, hsa-miR-4789-3p, hsa-miR-4789-5p, hsa-miR-486-5p, hsa-miR-5011-5p, hsa-miR-503-5p, hsa-miR-510-3p, hsa-miR-548ag,
hsa-miR-548ai, hsa-miR-548ba, hsa-miR-5694, hsa-miR-570-5p, hsa-miR-579-3p, hsa-miR-588, hsa-miR-590-3p, hsa-miR-603, hsa-miR-6088, hsa-miR-656-3p, hsa-miR-664b-3p, hsa-miR-6728-3p, hsa-miR-6740-3p, hsa-miR-6754-3p, hsa-miR-6809-3p, hsa-miR-6817-3p, hsa-miR-6823-5p, hsa-miR-6833-3p, hsa-miR-6837-3p, hsa-miR-6845-3p, hsa-miR-6873-3p, hsa-miR-7110-3p, hsa-miR-767-5p, hsa-miR-770-5p, hsa-miR-8485,
hsa-miR-92a-1-5p, hsa-miR-92a-3p, hsa-miR-942-5p
